Organism: Homo sapiens
Source: Harmonizome dataset GeneRIF Biological Term Annotations
Set type: biological term
Association: gene-biological term associations from literature-supported statements describing functions of genes
Measurement: association by literature curation

Genes (38):
ACMSD, ADH1B, ANO3, BDNF, C9orf72, CP, CYP2C8, CYP2C9, DRD3, ETM2, FGF14, FMR1, FUS, GABBR1, GABRR1, GABRR2, GABRR3, GBA1, HS1BP3, ITPR1, LINGO1, LINGO2, LINGO4, LRRK2, MAPT,
NFASC, POLG, PON1, PPP2R2B, PRKN, SCN8A, SETX, SLC1A2, SLC6A3, SNCA, SPTBN2, STXBP1, TIMM8A

Gene list: tremor
An unintentional, oscillating to-and-fro muscle movement. (Human Phenotype Ontology, HP_0001337)
